Organism: Homo sapiens
Source: Enrichr library Rare Diseases AutoRIF ARCHS4 Predictions
Set type: genes associated with a disease
Resource: https://amp.pharm.mssm.edu/geneshot/

Genes (200):
NCF2, IFNGR2, GRAMD1A, ZNF710, CD14, MSC, MAN2B1, C5AR1, TBC1D2B, ARHGEF2, RELB, CHST11, ELF4, SIRPA, KMO, CD40, ADGRE2, GRINA, ARAP1, IRAK2, CTSD, CD4, IER3, KCNQ1, SBNO2,
SIGLEC9, C1QC, ARHGAP31, LYN, EMILIN2, LAPTM5, CMKLR1, CCR5, AMPD3, PIM3, CTSH, RAB35, LAP3, LILRB4, N4BP1, IRF5, CTSB, CTSS, ABCD1, SLC15A3, CSF1R, SRC, PLEKHM2, MYO9B, TNF,
CASP5, ADORA2A, THEMIS2, TAP1, UNC93B1, RAPGEF1, FPR3, PIK3R5, CD274, CYP27A1, STK40, PILRA, GPR132, TMEM127, PLEKHO2, CTSZ, LITAF, SPHK1, NFKB2, IFI30, EHD1, PARP12, CAPG, OGFR, IL27,
DOT1L, PLAUR, STAB1, C1QA, PSAP, C3AR1, PLEKHO1, GAA, CH507-9B2.1, RIPK1, MMP19, NR1H3, CD163, CCRL2, FURIN, TLR2, DHX58, ELL, AQP9, TNFRSF14, SLC43A2, MGAT1, IL10RA, HCK, IL1B,
AP5B1, CYBB, TICAM1, TNFRSF1B, TMBIM1, SPI1, FLVCR2, GM2A, CHMP4B, IGF2R, NIPAL4, MX2, NUCB1, WDR81, OSCAR, MAPKAPK2, NINJ1, B4GALT5, DRAM1, IL1RN, LHFPL2, FOSL2, NFKB1, RAB7B, METRNL,
TRIM25, FTL, CEBPB, SLCO2B1, ZNRF2, GBP2, TRAF1, LGMN, LILRB2, CTSL, USP12, LAMP1, HELZ2, ZNFX1, PFKFB3, LILRB5, GAK, PPIF, RAB20, ZC3H12A, LILRB1, PIK3AP1, LACTB, SOCS3, CCR1,
SIGLEC1, OASL, RASSF4, TOM1, CREG1, ACP5, SQOR, GRN, TNIP1, NFKBIE, DENND5A, FCGRT, TEP1, VASP, STAT5A, TNFAIP2, SLAMF7, MOB3C, RNASE1, ICAM1, SPSB1, GK, EHBP1L1, SOCS1, GNS,
SLC2A6, TYMP, TYROBP, CD68, SUSD6, MMP9, PRKCD, SOD2, FOLR2, VSIG4, CXCL3, BCL3, LILRB3, LGALS9, RNF19B, PTPN1, ACSL1, GPR84, NPL, ITGAX, TCIRG1, CXCL8, ARHGEF11, STX11, CXCL16

Set: Wilson disease
